CHM (Homo sapiens): relations recorded in curated interaction databases

CHM interacts with ADRM1 (BioGRID) [PMID 35831314]; AGGF1 (IntAct) [PMID 19615732]; ARMC8 (IntAct) [PMID 19615732]; ATE1 (IntAct) [PMID 19615732]; CCAR2 (BioGRID) [PMID 35831314]; CNTF (IntAct/BioGRID) [PMID 28514442, 33961781]; COPS6 (IntAct) [PMID 19615732]; COPS8 (IntAct) [PMID 19615732]; CS (IntAct) [PMID 19615732]; DDX19B (IntAct) [PMID 19615732]; DYNC1H1 (BioGRID) [PMID 35271311]; ESR2 (IntAct) [PMID 21182203]; FAF1 (IntAct) [PMID 19615732]; HDAC2 (BioGRID) [PMID 35831314]; HNF4A (BIND) [PMID 14988562]; HSP90B1 (IntAct) [PMID 19615732]; HSPH1 (BioGRID) [PMID 35831314]; KIF2A (BioGRID) [PMID 26344197]; MAGED4 (IntAct) [PMID 19615732]; MAGED4B (IntAct) [PMID 19615732]; MAP1B (IntAct) [PMID 19615732]; MIOS (IntAct) [PMID 19615732]; MPST (IntAct) [PMID 19615732]; MYCBP2 (IntAct) [PMID 19615732]; NUP188 (IntAct) [PMID 19615732].
CHM interacts with NUP214 (IntAct) [PMID 19615732]; NUP42 (IntAct) [PMID 19615732]; NUP62 (IntAct) [PMID 19615732]; NUP88 (IntAct) [PMID 19615732]; NUP93 (IntAct) [PMID 19615732]; NUP98 (IntAct) [PMID 19615732]; PABIR2 (IntAct) [PMID 19615732]; POLA1 (IntAct) [PMID 19615732]; POLA2 (IntAct) [PMID 19615732]; POLR3A (IntAct) [PMID 19615732]; POLR3B (IntAct) [PMID 19615732]; POLR3E (IntAct) [PMID 19615732]; POLR3H (IntAct) [PMID 19615732]; PRIM1 (IntAct) [PMID 19615732]; PRIM2 (IntAct) [PMID 19615732]; PRKD2 (IntAct) [PMID 19615732]; PRKD3 (IntAct) [PMID 19615732]; PSAP (BioGRID) [PMID 35831314]; RAB10 (IntAct/BioGRID) [PMID 26824392, 35271311]; RAB11A (IntAct/BioGRID) [PMID 28514442, 33961781]; RAB11B (IntAct/BioGRID) [PMID 26186194, 28514442, 33961781]; RAB12 (IntAct/BioGRID) [PMID 26824392, 35271311]; RAB14 (BioGRID/HPRD) [PMID 12535645, 35271311]; RAB17 (IntAct/BioGRID) [PMID 26186194, 28514442, 33961781]; RAB18 (HPRD) [PMID 12535645].
CHM interacts with RAB1A (IntAct/BioGRID) [PMID 8294464, 28514442, 33961781]; RAB1B (IntAct/BioGRID/HPRD) [PMID 9437002, 26186194, 28514442, 33961781]; RAB20 (BioGRID) [PMID 33961781]; RAB21 (BioGRID) [PMID 33961781]; RAB24 (BioGRID) [PMID 33961781]; RAB26 (BioGRID) [PMID 33961781]; RAB27A (BioGRID) [PMID 33961781]; RAB27B (IntAct/BioGRID) [PMID 28514442, 33961781]; RAB29 (IntAct/BioGRID) [PMID 28514442, 33961781]; RAB2A (BioGRID) [PMID 34079125]; RAB2B (BioGRID) [PMID 33961781]; RAB30 (IntAct/BioGRID) [PMID 28514442, 33961781]; RAB31 (IntAct/BioGRID) [PMID 26186194, 28514442, 33961781]; RAB32 (IntAct/BioGRID/HPRD) [PMID 12535645, 26186194, 28514442, 33961781]; RAB33A (BioGRID) [PMID 33961781]; RAB33B (BioGRID) [PMID 33961781]; RAB35 (BioGRID) [PMID 35271311]; RAB3A (IntAct/BioGRID/HPRD) [PMID 8294464, 12535645, 26186194, 28514442, 33961781]; RAB3B (HPRD) [PMID 12535645]; RAB3D (HPRD) [PMID 10022613]; RAB43 (BioGRID) [PMID 33961781]; RAB4A (BioGRID/HPRD) [PMID 12535645, 33961781]; RAB5A (IntAct/BioGRID) [PMID 8294464, 28514442, 29568061, 33961781]; RAB5B (BioGRID/HPRD) [PMID 12535645, 35271311]; RAB5C (IntAct/BioGRID) [PMID 28514442, 33961781, 35271311].
CHM interacts with RAB6A (BioGRID/HPRD) [PMID 8294464]; RAB6B (IntAct/BioGRID) [PMID 28514442, 33961781]; RAB7A (BioGRID/HPRD) [PMID 9563513, 11141079, 12576024, 34432599, 35271311]; RAB7B (IntAct/BioGRID) [PMID 28514442, 33961781]; RAB8A (IntAct) [PMID 26824392]; RAB8B (IntAct/BioGRID) [PMID 28514442, 33961781]; RAB9A (IntAct/BioGRID) [PMID 28514442, 29568061, 33961781]; RAB9B (IntAct/BioGRID) [PMID 26186194, 28514442, 33961781]; RABGGTA (IntAct/BioGRID/HPRD) [PMID 12620235, 21905166, 28514442, 33961781, 35271311]; RABGGTB (HPRD) [PMID 11141079, 12620235]; RASEF (BioGRID) [PMID 33961781]; RBM3 (BioGRID) [PMID 26472337]; RBM8A (IntAct) [PMID 19615732]; SART1 (IntAct) [PMID 19615732]; SEH1L (IntAct) [PMID 19615732]; SF3A1 (IntAct) [PMID 19615732]; SF3A2 (IntAct) [PMID 19615732]; SF3A3 (IntAct) [PMID 19615732]; SMU1 (IntAct) [PMID 19615732]; TAF1 (BIND) [PMID 12808131]; TAF6 (BioGRID) [PMID 35831314]; TJP1 (IntAct) [PMID 19615732]; TJP2 (IntAct) [PMID 19615732]; TP53 (BioGRID) [PMID 32807901]; TRIM67 (BioGRID) [PMID 36215168].
CHM interacts with UFD1 (IntAct) [PMID 19615732]; VDAC3 (BioGRID) [PMID 35271311]; VIL1 (BioGRID) [PMID 26344197]; WDR24 (IntAct) [PMID 19615732]; WDR26 (IntAct) [PMID 19615732]; WDR59 (IntAct) [PMID 19615732]; WDR75 (IntAct) [PMID 19615732]; ZFP36L2 (BioGRID) [PMID 29449217].
CHM is in a complex with RAB3A (CORUM) [PMID 18532927]; RABGGTA (CORUM) [PMID 18532927].